EDEM3
Homo sapiens, miEAA, miRTarBase mature

microRNAs (79):
hsa-miR-539-5p, hsa-miR-218-5p, hsa-miR-3688-5p, hsa-let-7i-5p, hsa-miR-146b-5p, hsa-miR-505-3p, hsa-miR-6502-3p, hsa-miR-5692a, hsa-miR-4458, hsa-miR-4699-3p, hsa-miR-6798-3p, hsa-miR-3646, hsa-miR-10a-3p, hsa-let-7e-5p, hsa-miR-449b-5p, hsa-miR-7153-5p, hsa-miR-1307-5p, hsa-miR-1304-3p, hsa-miR-181b-2-3p, hsa-miR-412-3p, hsa-miR-548av-5p, hsa-miR-548ad-3p, hsa-miR-4420, hsa-miR-26a-5p, hsa-miR-181b-3p,
hsa-miR-520f-5p, hsa-miR-202-3p, hsa-miR-1297, hsa-miR-146a-5p, hsa-let-7a-5p, hsa-miR-6831-5p, hsa-miR-3652, hsa-let-7f-5p, hsa-miR-6757-3p, hsa-let-7d-5p, hsa-miR-6832-5p, hsa-miR-6792-5p, hsa-miR-891a-3p, hsa-miR-7162-3p, hsa-miR-449a, hsa-miR-4274, hsa-miR-299-5p, hsa-let-7g-5p, hsa-miR-155-5p, hsa-miR-379-5p, hsa-miR-98-5p, hsa-miR-3668, hsa-miR-6754-3p, hsa-miR-4474-3p, hsa-miR-1252-3p,
hsa-miR-142-3p, hsa-miR-3529-5p, hsa-let-7c-5p, hsa-miR-4799-5p, hsa-miR-6727-5p, hsa-miR-9-5p, hsa-miR-5697, hsa-miR-892b, hsa-miR-26b-5p, hsa-let-7b-5p, hsa-miR-424-3p, hsa-miR-4640-3p, hsa-miR-6782-3p, hsa-miR-4282, hsa-miR-548k, hsa-miR-34c-5p, hsa-miR-4430, hsa-miR-6815-3p, hsa-miR-3927-3p, hsa-miR-548au-3p, hsa-miR-34a-5p, hsa-miR-4500, hsa-miR-335-5p, hsa-miR-2054, hsa-miR-4732-5p,
hsa-miR-8054, hsa-miR-4251, hsa-miR-4465, hsa-miR-7108-5p
